# WT1

Organism: Homo sapiens
Source: miEAA, miRTarBase mature

microRNAs (70):
- hsa-miR-766-3p
- hsa-miR-371b-5p
- hsa-miR-940
- hsa-miR-4637
- hsa-miR-6777-3p
- hsa-miR-665
- hsa-miR-1236-3p
- hsa-miR-4649-3p
- hsa-miR-155-3p
- hsa-miR-3156-3p
- hsa-miR-3187-5p
- hsa-miR-371a-5p
- hsa-miR-4793-3p
- hsa-miR-6827-3p
- hsa-miR-4252
- hsa-miR-3685
- hsa-miR-1266-3p
- hsa-miR-181a-2-3p
- hsa-miR-642a-5p
- hsa-miR-7160-5p
- hsa-miR-4722-5p
- hsa-miR-215-5p
- hsa-miR-616-5p
- hsa-miR-7159-3p
- hsa-miR-500b-3p
- hsa-miR-4478
- hsa-miR-5189-5p
- hsa-miR-612
- hsa-miR-340-3p
- hsa-miR-6892-3p
- hsa-miR-3929
- hsa-miR-4301
- hsa-miR-661
- hsa-miR-193a-5p
- hsa-miR-532-3p
- hsa-miR-15a-5p
- hsa-miR-5003-5p
- hsa-miR-939-3p
- hsa-miR-6512-3p
- hsa-miR-6860
- hsa-miR-302b-5p
- hsa-miR-196a-3p
- hsa-miR-548al
- hsa-miR-877-3p
- hsa-miR-6893-5p
- hsa-miR-498-5p
- hsa-miR-2276-5p
- hsa-miR-6720-5p
- hsa-miR-1292-3p
- hsa-miR-212-3p
- hsa-miR-16-5p
- hsa-miR-1285-3p
- hsa-miR-7703
- hsa-miR-6884-5p
- hsa-miR-4445-3p
- hsa-miR-373-5p
- hsa-miR-6808-5p
- hsa-miR-1827
- hsa-miR-6849-3p
- hsa-miR-192-5p
- hsa-miR-485-5p
- hsa-miR-508-5p
- hsa-miR-891b
- hsa-miR-3613-3p
- hsa-miR-302d-5p
- hsa-miR-7152-5p
- hsa-miR-372-5p
- hsa-miR-5006-5p
- hsa-miR-4755-3p
- hsa-miR-8485
